dynein intermediate chain binding
Mus musculus, miEAA, miRPathDB GO Molecular function mature

microRNAs (1):
- mmu-miR-16-5p
